Factor: EBF3 (EBF transcription factor 3) (part 2 of 4)
Species: Homo sapiens
Database: GTRD 20.06
Method: at least one ChIP-seq meta-cluster of the factor in the promoter, -1000 to +100 bp from the transcription start site

Bound genes, continued:
H4C2, HDHD5-AS1, RNU6-335P, CCNL2, AC015871.4, AQP4, CCNL1, TEAD1, PRICKLE2-AS1, ENSG00000272205, DYRK2, AL450306.1, AGAP2-AS1, HSDL2, ENSG00000260735, EGOT, FLJ33534, GTF2E1, POLR2J4, SH2B1, CYP51A1, CTSC, PRMT1, NDUFV1-DT, CBX2,
AC072062.1, ENSG00000231362, ZNF391, GOT1-DT, TIMP3, CHST11, TBC1D1, SLC17A9, HNRNPK, SHANK2, GRINA, LINC01087, ENSG00000260274, TKFC, KCTD3, MT-RNR1, RAB40B, PURA, ENSG00000205018, GRIA4, HM13, ENSG00000228624, ENSG00000267432, ENSG00000271959, RAB39A,
ENSG00000260173, RAB40A, AAMP, ENSG00000278941, AC074044.1, TRAPPC2, ENSG00000261487, RN7SKP125, LRPPRC, MYT1L, GLS2, MEF2D, GATA3, RNVU1-14, SNTG1, CHCHD3, RARB, CPA1, SARDH, PDE4C, ENSG00000273255, TEN1-CDK3, ZNF143, CENPA, IPMK,
LINC01518, MAFA, NIFK, RPS2, TFCP2, PKN2, HOXD9, P3R3URF, AP5S1, ZNF600, LAMTOR1, ASPSCR1, ENSG00000227110, GFRA2, LCN1, NR1D1, UBR2, RAMAC, NUDT15, TSC2, LINC02751, DNAJC12, ADM, AC134312.6, TRIM16,
GGTA1, ENSG00000231207, NEUROD2, DISC1, MCM3AP, RPAIN, SYNE1, PSRC1, USP39, AC004771.3, VRTN, SRBD1, DZANK1, RGS20, OSGIN2, FCF1, MIR301B, DNAJA3, KIAA1671, CD82, CHEK2, RPN2, ENSG00000261574, AC121761.2, TPI1,
TBP, MUL1, ELF1, FBXL12, SLC17A2, B2M, ENSG00000237380, PCOTH, CREBZF, GTF2H4, AL022323.2, LINC02722, DACH1, ENSG00000271380, OR13J1, GABARAP, RAB26, AC100791.3, TTBK2, VWA8, ALG1, AC011468.5, MNT, ENSG00000272524, STK11,
ZRANB3, NKAIN4, LINC00667, SNORD46, SNRPA, ENSG00000278797, SELENOH, MYO3B-AS1, ENSG00000262879, GALE, LAMB1, YIPF6, TRGV7, AL139286.2, PDHX, RSRP1, VPS9D1-AS1, ZNF589, IDI1, AMOTL1, BTBD10, SCAF11, RNF141, KCTD2, ENSG00000267228,
ASB15, MIR1243, CLK3, RPL26L1-AS1, SAC3D1, PLEKHM3, GSTM2, LOC105375341, RPS6KB2, DNAI4, ZBTB37, LRRC23, SLC4A1, FBXL7, PDZD8, VXN, CIRBP, BRF2, RDH11, RN7SKP114, ENSG00000221042, H4C8, WEE2-AS1, RNU6-1306P, MAPK3,
MIR4715, MEG3, TMIE, LARP7, RBAK, ABHD15, AC062004.1, ENSG00000279753, ATAD3A, STK40, CORO1C, TAFAZZIN, EML2, TSPYL2, AC007993.2, MIR199A1, ARID4B, ACTG1, UBE2R2, ENSG00000224888, TOMM6, WWP2, PTOV1, SMIM15, CDH1,
NDUFA11, CCDC194, TAX1BP1, LOC105375924, ENSG00000255267, FGF1, VIM, TGFBRAP1, SLC38A10, PIWIL1, RGS16, HLA-C, TBC1D20, UCHL3, TREX1, ENSG00000259409, SKA2, MTLN, RNF14, CDH26, MARCHF9, THOC3, LINC03015, PNPLA7, FBRS,
ENSG00000224358, DDX60L, ARHGEF10L, ENSG00000230955, VPS33B, FA2H, MSI2, RAMP1, VPS4A, LIMD1, PDCD2, RTL9, ZNF782, DNAJB12, POU2AF2, RCC2-AS1, PTCH2, RNFT1, ZNF552, RIMS1, SIK2, YTHDC1, RBMS3, C11orf58, CHRNA9,
HSPB1, MIR2113HG, AC078880.2, KRABD3, ERC1, ZC3H4, CHURC1, ENSG00000278144, ENSG00000260914, ENSG00000233805, INO80B-WBP1, KCTD18, ENSG00000264772, PGM5P4-AS1, MGAT4A, SDC1, LOC105371430, ENSG00000236514, AC118658.1, ZNF423, MIR591, TICRR, SYBU, CPD, H2BC14,
PRDM10-DT, RN7SKP110, ALDOA, RAPGEF2, AC034206.1, ENSG00000232606, GNA12, RUNX1T1, RNVU1-26, MRPS17, KCNG3, G3BP1, SELENBP1, CENPS-CORT, ENSG00000267340, AKAP12, SREK1IP1, BRINP3, ANXA2, SNRNP200, MICAL2, RPL41, FBXW7, ACADL, RNF216,
OST4, MRPL53, LINC03053, SPAST, SGPP1, SRD5A3-AS1, USP35, AC009093.4, NDUFB3, ATXN7L1, RALGPS1, DNAJC11, VGF, CIP2A, RCOR3, TM9SF2, AP5Z1, GGA1, AL161756.1, ENSG00000268061, GTF2IP12, AKAP1, ALKAL2, LOC124907725, RNU6-8,
PDCD6, DLAT, AC244035.2, KANSL2, MXD1, SLC44A3, SMUG1, ENSG00000283355, TSPAN11, ENSG00000268133, TRAF4, SAPCD2, AL592431.1, UNC80, PLAU, RNU12, VASP, ENSG00000258627, ZCCHC8, ENSG00000235280, IL34, RECQL5, B3GAT3, IDH3G, AC022113.1,
EEPD1, TRAFD1, AC022784.3, VPS45, SRSF4, ATP5MF, LNCOC1, ENSG00000249352, COX6A1, CAPN15, PTEN, EPB41L1, CTBP1, RMP64, ANGPTL2, FAM50B, TBC1D8-AS1, TTC14, DBF4B, LIN54, CYB5A, XRCC1, CAMKMT, LOC124905134, KLF6,
ENSG00000250330, RHBDD2, SKP1P5, SKIC8, CILK1, CDS2, AGO2, ZNF598, RNASEH2B, RNH1, ZC3HC1, COMMD9, ENSG00000264057, TBX3, EML1, ENSG00000267750, BMS1P1, SOWAHA, ZFP3, KMT5A, CDC42EP3, ENSG00000267335, ZSWIM8, LCN8, PIK3R3,
ZNF227, R3HDML, HSD17B1P1, ENSG00000279362, RELT, MBNL2, ZNF513, RRP1B, TLCD4, MIR1255A, GNG12, H2BC20P, RPL32, KHK, EBLN3P, ENSG00000267740, RCHY1, ENSG00000270282, SMIM12, GS1-24F4.2, FCF1P4, EGLN3, EIF4A2, AC114956.3, GLI1,
AL442067.1, MLLT6, AP1S2, FAM135A, DUSP22, PRAME, MIR4728, MBD6, HJV, MPZ, DCN, ZMYND12, C2CD3, PSMA2, USP17L24, AC068196.1, CPLX2, DHX30, INTS6-AS1, DKK1, SLC25A40, C1QBP, PGGT1B, ZNRF2, LOC105370670,
DNAJC27, TSR1, PIK3CB, ODAD4, HAND1, TIRAP-AS1, MTURN, ENSG00000245750, AC022903.1, PIR, TMEM151B, DEK, SMG7, AL353771.1, HOXD8, ATXN7, FRMD3, TRIM39, C1orf174, SPTLC2, NF1, CDC42EP1, NLE1, GABRD, ACAD10,
DDX11-AS1, PCDH17, LAMB2, VPS37A, ATP1A4, PHYHIP, TACC2, NOC3L, ENSG00000255443, PIDD1, DGLUCY, CALR, TXNL4A, EIF2AK1, MIR4664, GPSM1, TBC1D24, PLD5, CCDC158, GOLIM4, KDM5A, ARMC9, ZNF189, SLCO2B1, FAM76A,
SPIRE2, AC109597.2, AREL1, CCAR2, PTPRU, AP003068.1, ARL4A, NUSAP1, ACO2, AC002558.2, NXF1, FLOT2, ZNF584, LOC101927879, S100A4, XAF1, RCC2, STX10, ZNF497, KANSL1, TUBGCP5, TGIF1, VRK3, PTK6, MOB1B,
ENSG00000271631, ISL2, ENSG00000277108, C11orf98, HDGF, ENSG00000279513, RNU6-601P, VSTM2L, EIF2AK2, COL7A1, FKBP4, IL20RA, FHL1, STIM1, NEMF, TAFA2, AC012615.1, MMP16, MAU2, ENSG00000223734, VAPA, CC2D2B, ENSG00000266929, CDR2, SNX6,
STAG2, ENSG00000230138, AC005912.2, AC008738.1, HES5, ENSG00000235084, ZNF354B, AP001469.3, ENSG00000255073, LINC00189, ADNP2, ZCWPW2, CELSR3, TK2, C1orf52, ENSG00000225511, CTDNEP1, NAMPTP1, ENSG00000226243, ZNF736, RPA1, RIC8A, AC023509.3, LOC101927839, TMEM59L,
ENSG00000275038, PEX16, LRRC8C, HSD17B12, GFUS, AKAP8L, ENSG00000258446, INTS9, RPL22L1, THAP7-AS1, ENSG00000258186, AZGP1P2, ATAD5, AC002101.1, TIMM21, YME1L1, TRIP12, NETO2, C1orf105, SRSF8, CT75, GTF2I, KNTC1, RTL6, IWS1,
GBE1, PPIL3, SUCLG2, TPRN, LARS1, ADGRV1, RNY1, ZNF792, SUGT1P4-STRA6LP-CCDC180, AC092143.2, AP000424.2, LOC105370047, TSPAN14, PTS, PCNP, ZFP41, HYCC1, ENSG00000253702, SLC39A13, ENDOG, DDX11L10, TOMM70, USO1, GOSR2, AC025280.1,
AC110716.1, THOC6, AC008875.1, AC138932.5, SERTAD3, C11orf65, SOBP, KMT5B, FAM185A, TTC24, EAF1, SELENOW, ITFG1, COASY, RO60, AC092807.2, SLC22A17, GLIPR1L1, ENSG00000232698, STARD3NL, ENSG00000255663, ANKRD50, DTWD1, MRPL20-AS1, CDH23-AS1,
LDLRAD3, TET3, BTN3A2, ENSG00000270775, POC5, ARVCF, RPS16, PIGL, CAPN7, SDK2, ACVR1B, ARL5B, ENSG00000177337, GALNTL5, RASAL2-AS1, NAT14, SATB1, PANK2, GTPBP4, ENSG00000249819, KCTD15, ZNF12, ENSG00000246560, NEK11, CHRM5,
MCCC1, ENSG00000233723, MRPS7, GANC, PTPRM, COX19, SBNO2, OAZ2, HEY1, AD000671.3, RPS6KB1, MED7, GRM8, KCNB1, EWSAT1, HBP1, REXO5, HYCC2, GSK3B, MYD88, ARMC6, MIR148A, AC004908.2, ENSG00000276156, DISP3,
CD247, PCNX4-DT, ZNF251, FADS2, USP33, JADE2, CNOT7, ARK2N, PPRC1, MGC16275, IGHV3-79, GHRHR, MIR132, SNRPG, RNFT1-DT, ENSG00000233473, CTNNA1, RAB27A, AXIN2, MGAT5, HDHD2, HNRNPD, ENSG00000280028, ENSG00000237352, SLCO2A1,
CIROZ, CARS2, MRPL13, WASL, AC068724.1, AC005486.1, MAPT, ZNF490, RPP25L, PKIG, MIR6853, PAPLN, ADGRF3, PTK7, BTF3L4, POFUT3, CCKAR, PGGHG, LGR5, ENSG00000213644, PRR7, RNA5SP481, TMCO6, SPECC1, ZNF134,
ENSG00000282836, LOC107986277, IQSEC1, SNORA13, VEGFA, ENSG00000250629, AK7, VGLL4, TUBGCP4, STXBP5L, USP40, LRATD1, CLBA1, LOC730668, SPTSSA, ENSG00000227790, P2RX6, MBNL1, ANKS1B, FRY, TBC1D5, NEIL2, HAUS2, NSMCE4A, SAXO1,
LMTK3, DHX38, IFNAR1, ENSG00000259532, ARPC4-TTLL3, DNAAF5, RPL5, UBE2G1, HAAO, ENSG00000224647, PPP4R1, GGA3, ARHGEF7, CPT1C, GRASLND, ZPLD1, RBP3, NSG2, SRP14, TMED8, CYP2E1, ZNF292, ENSG00000232743, FAM91A1, PTBP3,
LOC124903037, TIMM9, CCDC102A, ENSG00000270316, PEMT, THAP5, SIX3-AS1, ENSG00000256004, PEX11A, BAZ2A, DPF2, FAM43A, RPS24, LTO1, TCHP, ZNF107, GPX7, RNA5S17, CA10, CHMP1A, CIMIP5, ENSG00000258668, EPOR, CHD1, COMMD2,
ESYT1, UNK, CACNA1D, VPS9D1, SGSH, APMAP, ENSG00000151067, MIR9-1HG, SLC9A6, IFI6, HAS3, RTEL1, SETD5, SCOC, DPAGT1, ZNF577, HSPH1, ENSG00000240520, ITGA9-AS1, ARHGEF6, TCOF1, SLC48A1, L2HGDH, XPOT, C12orf43,
MINCR, ENSG00000258777, OR1X1P, ZNF48, TSLP, MAX, PKD1L2, LOC101929566, CFAP46, MIEF2, ENSG00000279822, RPL37, C15orf40, PDE9A, ZMYM5, SLC16A2, OSBPL3, PHF5A, C5orf46, LINC02872, SMG8, DEPDC1B, RD3, CYB5R3, ENSG00000233081,
TMEM198B, TEKT2, SLC24A1, NINJ2, MIR3124, COLGALT1, LINC00680, MT1X, ENSG00000261884, CGRRF1, MMP2, ERI1, RPL23A, CYP1B1, MORN3, HCG15, RNU6-2, ENSG00000232044, LINC02623, ANKRD42-DT, DELE1, AIMP2, AL360012.1, ZEB2, SCD,
Metazoa_SRP, TRAPPC12, ARL16, CLN8, RDH10, AFG1L, PDAP1, ENSG00000259984, KLHDC8B, ENSG00000274760, TXNIP, DYNC2LI1, AC106028.2, PLXNC1, NFATC2IP, SOCS6, RBFOX2, CLNS1A, DYNLT1, ENSG00000270313, RGL2, BLK, ENSG00000275387, SNRPB, AC144450.1,
CDH23, EPCIP-AS1, MRPL45, KCNA3, F12, ENSG00000250115, DOCK9, AC007493.2, REEP2, YAE1-DT, NRXN3, ETS1-AS1, ITIH4, CS, LOC102546299, ENTPD5, SUSD6, SEMA3C, CHRNA7, EBAG9, SNX10, VTA1, RASAL2, RNVU1-34, SNORA80D,
CCNDBP1, ENSG00000258728, CTNNBL1, MRPL28, LETM1, GFM1, PDCD6IP, ENSG00000272525, DMTN, DNA2, GRK3-AS1, IPO4, LRRC75B, AMOTL2, SART3, TMEM9B, LAMP5-AS1, LRRC2, RWDD2B, SLC49A4, TESK2, CTIF, FAM120B, DBNDD2, SNHG5,
RNU2-2, AFF1, LOC101927269, SGMS1, ENSG00000250222, ENSG00000260618, ELL3, FER, PCNA, ENSG00000249085, IFT22, DANCR, PDF, RNF139-DT, NPHP3-AS1, C5orf15, CX3CL1, TAP2, P4HA1, CD81-AS1, RPL26, ENSG00000249081, STXBP4, MRI1, FAM204A,
COL22A1, KPNB1-DT, NDFIP1, WASHC2A, LOC102723324, GKAP1, TMED10, RINT1, SDHAF2, MIR3926-2, AL135818.2, RASA2, UBA2, ZNF639, AL138762.1, RFK, ENSG00000279901, NSUN5, LINC02739, COL6A1, KIF18B, HACL2, ENSG00000205534, NACC1, ENKD1,
GRHL2, INTS4, ENSG00000245059, AP005137.2, DR1, POMT1, ENSG00000272921, ENSG00000259799, MECOM, COA6, ZNF804A, FAM110B, ENSG00000265883, ENSG00000261553, DUOX1, LINC01607, SORBS3, UBE2E3, UBE2H, ZNF684, TRAPPC9, HSD17B11, PLPBP, PFN4, CRY2,
TP53I13, USP46-DT, MRPL44, UBE2L3, ENSG00000255835, H2BC16P, ZNF721, ZNF239, ADD1, OTOF, NDUFA10, GULP1, AC064807.3, TRA2B, FIG4, RN7SL444P, GPHRB, LINC02348, ENSG00000254537, TOLLIP, RABGGTB, ZNF143-AS1, ALKBH2, SH3GL1, HMBS,
AC005632.3, AC012508.1, ENSG00000223768, TRMT6, TUBA4A, PCIF1, ENSG00000237609, BRIX1, ANKRD13A, GEM, IQGAP2, ENSG00000252211, CCDC183, MRPS31, LINC-PINT, ENSG00000272195, ENSG00000250299, GPBP1, CENPP, ID3, SRPK2, TCF4, AC087164.1, ENSG00000253100, ENSG00000204110,
SFMBT2, EXOSC6, TBC1D15, EPB41L5, HAGHL, CHD3, ENSG00000273596, PRR3, AC010198.1, SUSD4, LYSMD1, GRWD1, BIRC5, ZNF672, ATP5MC3, KCNJ2, ENSG00000268858, ULK3, PMEPA1, ZNF839, EIF2S2, UQCRQ, TOPORS, AC007991.3, RAP1GDS1,
POMZP3, FAHD2A, ZNF711, HPS6, SPINK9, ZFP36L1, SWSAP1, AL590666.3, MAP4K2, CASTOR1, LINC01587, SPATA33, TRAPPC13, CCDC175, LINC02289, APEX1, ACYP2, NBPF25P, CATSPERG, ENSG00000260000, B4GALT3, CRPPA-AS1, MIR27A, RUFY2, IQGAP1,
NUDT5, SEC23IP, GALNT15, GPI, RNASEH1-DT, DIAPH2, SLC35F2, DNAH9, PEDS1-UBE2V1, CDCA2, ANO3, RALGAPB, MIR4310, ACTN4, SEMA3F, AKTIP, HIRIP3, NRBF2, NEURL4, PHB1, CNTRL, ZNF416, PPA2, PAN2, TRBV13,
BUB1, CENPM, ZNF708, CCDC181, CDCA8, RNY3, METTL14-DT, EEIG1, TBC1D13, NOB1, AC135178.4, RNU6-9, LIMK2, ELOVL5, KRT32, YWHAG, URGCP, MCMBP, RNU6-859P, FAM131A, SUB1, MIR4519, SYNPO2, TGFB1I1, TRPM7,
STIP1, RMDN1, MORF4L1, PDE2A, UTP4, PTPRH, PHAX, SCPEP1, DDIAS, ENSG00000250654, RRN3P1, ZNF491, ITPRID2, SDHC, PKM, REPS1, MIR22HG, AC022467.1, CRELD1, CNOT12, MTRFR, HIF3A, S100A10, GEMIN5, PRKCI,
SLC35B1, ZNF28, ALG10, SPEG, LINC03014, TMEM255B, MTUS1-DT, SMC6, WDPCP, LINC02044, ENDOV, DNAJC25, FBLN1, MINDY3, KCNC1, CDH22, ENSG00000260669, SDCCAG8, EFTUD2, STIM2-AS1, LINC01132, AC073263.1, CKS2, AC007686.3, ERAL1,
UNC5B-AS1, ATF7-NPFF, BCL9L, ERAP2, DTYMK, USP2-AS1, CEP126, ROR2, CCNJL, UNC5A, ATXN2L, HIF1AN, PDIA5, CCDC146, VSIG10, ENSG00000266013, ENSG00000186301, NEGR1, TSNAX-DISC1, MCM8-AS1, PDE4D, GALNS, BICRAL, MAGI1, ZNF439,
ANTKMT, USP36, SNX5, LOC100130612, FRRS1L, BCL2L2-PABPN1, WDR70, ZNF181, FBXL8, BLVRB, NBEAL2, NFIC, FAM221A, ENSG00000231827, INSR, AC126773.6, SNCAIP-AS2, NDUFAF7, GEN1, PSMG2, MAN2B1, FBXO16, RMP24, IL1R1, RB1,
LIMA1, LINC01574, ENSG00000214439, PEX2, RAD9A, PTPN1, LOC124902108, AC092849.2, TADA3, GATB, PIK3CA, ENSG00000237163, CCNB1, MYO1C, MICU2, C2orf68, TBC1D14, BEND7, ENSG00000261431, NDUFC1, ENSG00000165121, DDX39A, TSPAN3, AP3M2, ENSG00000246250,
ENSG00000260455, LINC01565, TBC1D23, GNA15-DT, NLRP12, KCNMB4, EMC1-AS1, TOP2A, TRBV25-1, TMCO1, ENSG00000280059, UBE2V2, AP001198.2, GSTM4, PSMB6, ATP2B2, ZNF892, ENSG00000259319, NAA40, SLC9A5, LYPLA2, TMEM258, FASTK, AP004609.3, ENSG00000276302,
ELOA-AS1, AP001628.2, ATPAF2, SLC4A1AP, JPX, HAPLN2, ENSG00000176124, ENSG00000111850, CAPZA2, FMC1-LUC7L2, SLC35A5, AL357314.1, ZCWPW1, SUN1, THUMPD2, USP47, NFKBIL1, P3H3, ALPK2-AS1, ANAPC5, PPM1B, BCKDK, DGKZ, PDCD10, NKAPD1,
NARS1, USP9X, PRTG, LY6G6F, MRPS12, MIR4746, LRP1-AS, RNU6-1280P, ARF4, LOC107986448, NOSIP, SLC30A6, BABAM1, USP53, ENSG00000218175, CAPRIN1, ATP1A1, ATG16L1, DAXX, MSANTD2-AS1, ANKRD54, POMGNT1, PRKG1-AS1, PSMG3, TERF2,
ENTREP3, TMEM63A, ADAP1, VTN, DAGLB, ADHFE1, ST20, MARK3, LYRM7, RAB7A, APRT, AKAP13, PALS1, CRB1, IBA57-DT, SPINDOC, TTC41P, ENSG00000280406, DENND1A, MIR3153, NSMCE2, KCNQ2, CISD1, OIP5-AS1, LOC124905349,
RSPH3, ZBTB4, TM7SF3, SUPT16H, HUS1, TMEM205, DENND2A, HNRNPL, MCOLN1, SLC25A13, TRIM46, MIR199B, C12orf60, ZKSCAN5, SLC25A12, EFNA5, KIRREL3, ZNF136, ENSG00000188223, LSM8, AL592114.3, ENSG00000267416, AC011374.1, ENSG00000263020, CDK18,
MIR95, ENSG00000251298, RPL38, GRK6, HMGN2, FBXO6, ACOT2, ENSG00000260526, ENSG00000269118, AC097532.2, VDAC1, PVT1, CSF1R, CACNA2D1, POPDC2, DHX16, NCS1, NKIRAS1, COPS7A, RMI2, PLCH1, LINC03009, IFT20, SAMD14, AC125494.2,
KDM3A, SEC31B, GJA4, CMTR2, GALK1, PMFBP1, LMNA, PEX12, MT-TL1, ZNF763, USP22, NAA50P2, PRR12, SRCAP, MED22, IL12A, CDC73, TMEM106B, ZNF213-AS1, NSD2, GLUL, LINC02098, LCNL1, PTCD3, H2BC8,
SLC38A9, HSPE1-MOB4, EPG5, ZNF596, TLCD4-RWDD3, PLCD3, ENSG00000251011, LINC01275, ACACA, AC095057.2, POLR2C, MAP3K4-AS1, GATM, TP53TG5, VEZF1, MORN2, DICER1-AS1, ENSG00000228350, ZHX1-C8orf76, PAK2, TMEM123, EEF1A1, ZFP37, UBE2B, STMN3,
NKX3-1, SNORA17A, CPED1, LENG8-AS1, ELAVL2, RBM7, ENSG00000260282, MACC1-OT1, ABCA2, AARSD1, IGHJ2, SNAPC2, UCHL5, PPFIBP1, SEC13, ZNF385D-AS2, HNRNPA3, ZC3HAV1, ENSG00000272762, ZMIZ2, VPS13B, UBE2I, OTUD7B, CKAP2, UQCC4,
ENSG00000237137, INPPL1, LINC00850, PEX1, MYO1B, SAR1B, DUSP23, RNPC3, SLC9A3-OT1, EPHB3, CCNO-DT, SERPINB8, IGHV3-30-2, BEGAIN, UBE2Q2P1, USP5, ENSG00000269514, MANCR, SEPTIN8, GPATCH1, MIR4530, AAMDC, SNORA78, SMIM30, TAOK1,
KIAA1755, DPP4, NUDT19, C4orf36, ENSG00000280233, TMEM245, H2AC10P, MIR4522, KCTD10, BPHL, TSPAN13, TGS1, PDZD2, AC109464.2, SHPRH, USP31, ARFRP1, FAM163A, CALU, ACAT2, ENSG00000261067, LTA4H, ZNF321P, AC015802.4, NFKB2,
PPIF, RABEP2, MND1, TSSC4, RPSAP29, PTPN18, ENSG00000235790, KCTD7, TNS1, AL078587.1, DPY19L4, RNF138P2, ELF2, IRF1, ENSG00000198106, TYMS, TIMM10B, ENSG00000279791, CDC42SE1, AC096649.1, ZNF317, EEF1A2, PRG2, RPS4X, DHRS12,
AHCYL2, TPST1, USP27X, LOC105377543, LINC02817, ATP5PD, SMARCAD1, CUEDC2, EHHADH, HNF4G, ABLIM2, UBP1, F8, MYO18B, RANBP10, AP005329.3, LINC01770, THUMPD3, TRIM52, GALNT14, MRPS23, LINC03066, ENSG00000230021, VWA5B1, NUP153,
RPL37A, SLC26A6, GOLGA4, RBM43, TALDO1, RAB3GAP2, PPP1R3C, SIX5, ENSG00000269145, NQO1-DT, SECISBP2, AC005828.4, FAM162A, ENSG00000163156, DHRS13, ENSG00000156273, UBE2Q2, SEPHS1, LINC00607, TPGS1, MICOS10-DT, RPS4XP16, RNU6-304P, RN7SL45P, TMEM138,
FGD6, ENSG00000111671, PITX1-AS1, LUM, AF131215.2, ZDHHC6, MRPL20, ENSG00000204860, LOC105376429, BICRA, RAPGEF6, AC023389.1, CDK3, ZNF182, GABPB1, ZNF785, CSTF2T, AC246787.2, LOC105374971, PLXNA2, PNPT1, NRXN1, DCUN1D4, PHF14, AC018541.1,
SLC12A6, IPO11, GTF2IRD1P1, BEX5, EXO1, RTRAF, LOC100506474, RSBN1L, SERPINB6, SCAND1, RN7SL88P, FKTN-AS1, THEM6, CCDC136, KIAA0319, ENSG00000274740, CRIPT, ENSG00000213513, CLEC16A, ARHGAP5, LINC00870, GPN3, RNF13, SH3RF1, ZKSCAN8,
ABCA10, IER5L, TDRD3, BMS1, GET3, PSMD14-DT, TAF3, CLTC, SF3A3, ZNF233, LINC01089, C22orf39, GFAP, MIR449C, SNORD28B, ENSG00000280426, NIPA1, NT5C, FEV, ST6GALNAC4, LCMT1-AS2, TIA1, MIR548AL, ENSG00000281010, ENSG00000259827,
DPP6, RBBP9, ENSG00000279161, C11orf96, ALAD, HSPA9, ANKRD34A, AF131216.4, LSM1, LOC100652758, AL365295.1, RTKN, TPM1, LINC01495, RPTOR, MAP1LC3B, MIR4449, IL17RD, SSR1P2, GABBR2, IER2, FEN1, RAD50, PICART1, ANKFN1,
ETAA1, ARFGAP1, ENSG00000277764, PMS2P3, MAP4K4, TDP2, AP003071.1, NDC1, HNRNPU, BANF2, ENSG00000267321, RPL18, ENSG00000274430, BBOF1, AP4M1, SH3BP4, CCDC154, C14orf132, EFCAB13, AC005041.3, ATG3, ZBTB35, LMNB2, MIR7-3, CHGB,
KLHDC2, ENTR1, CIDECP1, AL121902.1, ZNF569, AC016773.1, SPR, ALDH7A1P2, TXNDC9, ARL8B, ANKRD11, SRA1, TOR1A, NBEAL1, AL161908.2, PRMT7, RCC1L, SSBP2, STMN2, ENSG00000262728, XKRX, ZUP1, ZNF358, LINC00339, MT-TC,
ACVRL1, HNRNPLL, MMADHC, TMPPE, FBXO3, ENSG00000115239, SKIDA1, ENSG00000213228, ENSG00000258384, FAR1, HDLBP, ING5, PI4KB, ERCC5, WSB2, TRIL, ENSG00000144455, STOML2, LINC02118, WEE1, CRAMP1, ALG14, PWWP3A, VPS37D, CDK4,
WDR11-DT, C3orf62, SEPTIN1, IFI27, SPTBN4, GARS1, ZNF224, PIWIL4-AS1, AL008635.1, KNL1, KIFC3, LOC105371083, ENSG00000237753, ZBTB26, XPO6, DCLK3, NBPF11, ZER1, CNTN4, ARHGAP31-AS1, CLU, SAFB2, RPA2, MFAP1, ENSG00000233720,
AC145207.7, ENSG00000272888, ZFYVE27, ENSG00000100101, ENSG00000280440, PCGF2, DOCK4, ERBIN, GLMP, TTC16, ENSG00000267395, COA5, NRSN1, USP46, RNU5B-1, RNA5SP120, SPIN1, ECI2, FAM227B, LOC105373496, LOC105370906, CDK12, TCP11L2, CPAMD8, ENSG00000231881,
AP3M1, GALNT1, LINC00327, SCN1A, RNF207, RPS10P5, ZNF431, ZDHHC4, PSMD12, UCHL1-DT, RNY1P9, COMMD3, RABEPK, ASCC3, LOC101928401, NCOA7-AS1, AC008641.1, USF3, SERPING1, ENSG00000246334, ENSG00000264031, AL356310.1, CUL1, ENSG00000237453, LCORL,
AC011498.1, ATG4B, MT-TY, ENSG00000256007, BBC3, CRYZ, CALCOCO2, AC021534.1, ENSG00000223475, ZNF646, ZNF530, AKR1A1, CD276, SMARCB1, L3MBTL1, ABHD17C, RANBP6, RIMOC1, XPR1, ACTN1, SRRM4, NOP2, AL161668.1, ISOC1, ENSG00000197536,
RABGAP1L, LINC02003, ETV4, FAM216A, MIR99AHG, ZNF106, ADAMTS10, OLFM2, FBXO45, GORAB-AS1, MAP1B, SGO2, ENSG00000275406, ENSG00000266304, LIPE, ZNF768, FAR2-AS1, CYSTM1, SYT2, SNORA57, GDF7, AC103952.1, UBE2Q2P6, TTC39C, ANK3,
DDX25, WTAP, TSTD3, U2AF1L4, KLHL27, ZNF793, HFM1, ZNF267, MTND4P6, ENSG00000248861, ABCB8, ENSG00000238132, PLD3, ITGA3, PRDX1, H4C13, ECH1, TRPM8, MTIF3, ENSG00000267519, SH3BP5L, ENSG00000230191, SH3PXD2A, AC027335.1, TMBIM6,
PADI1, MTERF1, CYB561A3, AC105390.1, NSMAF, GTF3C1, AGPAT3, ITFG2, PIP5KL1, NOL8, CCDC14, CNIH2, AL117335.1, PARP8, KPNA1, OTULINL, ENSG00000228481, ZFP2, IKBKB, ANKRD42, MIR7702, ZNF609, PCLAF, ATOSA, ARMC10,
FARP2, RNU6-223P, MIR765, AL691403.2, WDR62, ENSG00000241690, AC093627.7, TMEM243, CD9, ENSG00000261215, DHDDS, TMEM100, RALBP1, SPTSSB, TMEM86A, ELP5, ISCA1, BCL9, CSF3R, SPRYD4, ALG2, CACNA2D4, JMJD6, MYLIP, MDH2,
TRIM28, ENSG00000264920, ENSG00000184220, PPP4R3B, ENSG00000215154, PRKAG2, RNA5SP125, AP1S1, ENSG00000266969, ENSG00000231099, EIF4EBP2, DSTNP2, TP53BP1, LINC01623, GARRE1, HAND2, SCAP, NSA2, PPIL2, SEZ6L2, RNF216P1, NDST1, ENSG00000260702, PYURF, ENSG00000231304,
GNG8, TLE1, CAGE1, VDR, LOXL2, SHISA5, FOXK1, PGAP3, LOC105370921, COCH, RPLP2, NMRK1, GJC1, ST3GAL1, MTOR, KRT8, KPNA6, DAPK1, PYM1, HAUS5-DT, RAB40C, HIGD1B, NCLN, COL26A1, PIK3C2A,
CWC25, ENSG00000257488, AL392172.1, LURAP1L-AS1, EEA1, HAND2-AS1, SV2B, AC135371.1, TPMT, ARSK, WASHC5-AS1, ENSG00000257355, POLDIP3, FMC1, KLHL25P1, CEP192, AC006238.1, NSFL1C, ZNF268, RTL8B, GDAP1, DCAF15, VPS51, GJC3, C2CD5,
CBX3, SMARCD1, GGCT, PTPRN2, CAMK2A, FUZ, CSTF2, SPHK1, OPA1, WDR74, TINAGL1, ENSG00000258754, ZNF594, KCTD11, ENSG00000237193, BFAR, COQ10A, PPCS, NPHP4, IQCE, SLC17A7, SLC8A1, RNU7-127P, RAB3C, PRKCE,
ENSG00000267760, CD72, H2AC8, AUP1, NADK2, DDX41, PRRG2, AC078851.1, AL121944.1, SDK1, COG4, FRG1HP, MIR491, DOCK5, ENSG00000196951, PPP4R3A, GOLGA8B, ENSG00000263934, TDG, MPV17, ENSG00000253669, GRAMD1B, SETBP1, FBLN2, TPT1,
NEMP2-DT, MIR4755, ENSG00000259753, ENSG00000256148, SNHG11, AC022509.4, ENSG00000273345, ENSG00000278013, ANK1, FOCAD, RPS26, GLTPD2, ERLIN1, LRRN2, HAUS1, DNAJC7, CDC20B, EEF1G, SCYL3, TSPAN9, TRBV30, MIR8082, EED, TOP1, AC024267.6,
TUBB2B, AC096536.2, MIRLET7E, NAE1, LINC02944, ARSJ, DIS3L2, POFUT4, ENSG00000239944, C15orf61, TMEM248, AC005757.1, ZCRB1, FBXO15, CDC42BPA, POFUT2, RABL2B, PRR5, PEF1, STAG3L1, ZNF564, RN7SL749P, ENSG00000256028, EFS, RNVU1-4,
CHN1, ENSG00000278324, AC104985.1, VPS33A, AC090539.1, CISD2, VPS13D, LOC124902727, GLIS2-AS1, ROPN1L, MEX3D, TMEM105, ADK, SUPT3H, POLD4, ENSG00000280893, NAA60, RNU6-586P, ENSG00000280122, AC145285.3, ENSG00000217120, ZBTB25, BBIP1, AC108482.1, ENSG00000256056,
ENSG00000251445, LRP2BP, PDZRN3-AS1, MRC2, MEAK7, U2SURP-AS1, ZSCAN30, CKS1B, ENSG00000229088, NDUFB10, PGD, MIR759, ENSG00000258086, BORCS7, ENSG00000235945, SDE2, PARK7, PBX3, PMAIP1, NRM, AC099508.1, SYNGR1, ZNF793-AS1, ENSG00000255921, TMEM62,
VMA12, BYSL, SEPTIN7P2, LINC01886, TMUB1, ENSG00000259060, GET4, PABPN1, COPG2, ENSG00000249572, HEATR1, ZNF496, SLC31A1, RN7SL3, DRC9, XTBD1, ENSG00000279886, AC124276.1, RPPH1, RN7SL525P, ASNSD1, CLIP1, MDS2, SLC39A13-AS1, FER1L6-AS1,
GRHL3, CCNY, ITFG2-AS1, SZRD1, ENSG00000279691, LINC03050, SARM1, LRGUK, RCOR1, ARIH1, ARSB, SPRY1, PCOLCE, SF3B1, RIC8B, TCAF1, AC007952.6, CFLAR-AS1, SMPD4, SNORD27, NUDT13, CRY1, PHLDB3, CASC9, ZNF483,
PEX3, PRH1-PRR4, CDC40, FGFR1, STARD9, ZNF765, AC123595.2, CNNM3, ENSG00000249786, ATF7IP, ITGAV, WASHC5, NUP62, LOC105379340, HROB, ZNF254, AP1G1, PIK3R1, TRBV5-7, CD8A, NECAB1, MRTFB, FUBP1, SLC5A6, MFAP3,
NXN, SLBP, WDR7, LTBP1, NET1, FASN, CMTM7, FAN1, WWC1, AC087521.1, PLAC8, TOP1MT, GFRA3, VASN, SCMH1, EXOSC5, LINC01629, RMND1, BACH2, ALKBH3, SF3B6, TLK2, AL355803.1, ABHD11, PLCD4,
TRIM62, UBE2E2-DT, NAA25, UAP1L1, SLC25A44, TUSC3, AC009127.1, FAR2, CMTM8, TTC14-DT, ZFAND3, PRDM9, ENSG00000279137, AC021491.3, PIGW, NIF3L1, POLR2B, TBCEL, RSF1, ENSG00000269388, AL355075.3, RAB21, REXO1, CFAP221, ADAT2
